immunodeficiency 86
Xenopus tropicalis, Alliance of Genome Resources disease annotations

A T cell deficiency that is characterized by susceptibility to mycobacterial disease after exposure to BCG vaccine and that has material basis in homozygous mutation in the SPPL2A gene on chromosome 15q21.

Identifier: DOID:0061056
Synonyms: IMD86; immunodeficiency 86, mycobacteriosis
Parent terms: is a autosomal recessive disease; is a T cell deficiency; is a Mycobacterium Infections
Evidence codes: IEA electronic annotation

Associated genes (1):
- sppl2a (signal peptide peptidase like 2A): implicated via orthology, IEA based on SPPL2A (Hsa)
